# Monkeypox virus Cu-Zn superoxide dismutase-like protein

Organism: Homo sapiens
Source: Enrichr library Virus-Host PPI P-HIPSTer 2020
Set type: human proteins that interact, or are predicted to interact, with a virus or viral protein
Resource: http://phipster.org/

Genes (47):
APP ARRB2 ATXN3 B2M BAG3 CCS CD8A CDK2 CUL1 CUL3 EGFR ELAVL1 EP300 EPS15 ESR1 FN1 GRB2 GSK3B HGS ITGA4 LILRB1 LILRB2 MAP3K1 MYH9 NPM1
PFAS PSMD4 SFN SMC3 SOD1 SOD3 SRC STAT1 STAT3 SUMO2 TARS1 TP53 TRIB3 UBC UIMC1 VCAM1 YWHAB YWHAE YWHAG YWHAH YWHAQ YWHAZ
